A4/FUK
Homo sapiens, Harmonizome dataset Klijn et al., Nat. Biotechnol., 2015 Cell Line Gene Expression Profiles

Set type: cell line
Association: gene-cell line associations by differential expression of gene across cell lines
Measurement: gene expression by RNA-seq

High expression (1640):
TIMM8A, KIF2A, LZTFL1, YWHAEP1, RFT1, ETFRF1, CD4, ZNF740, METTL2B, PRIM1, GTF2H2C, LIN52, MBTPS1, LOC100335030, CNOT10, ASB14, ZNF852, ARIH2OS, GLT8D1, PDP2, ETNK1, BCDIN3D-AS1, SNORD43, PMS2, WDR48,
NPRL2, ANP32E, KRAS, PRPS1, UBL7-DT, APH1A, TIGD4, ZNF212, UBA5, METTL6, MFNG, C2CD5, SPATS2, HACL1, LARP4, UBP1, MIR3651, MANEA, DCAF1, SS18L2, CCNT1, TKTL1, INTS13, MRPS21, CMA1,
DDN, TAF1L, KANSL2, LOC100288842, EIF2A, SNORA84, JAGN1, GCFC2, MIR632, CNPY2, SELENOK, C1orf54, ORC2, CCDC66, PFKM, MLH1, ABHD14A, PUS7L, TMEM253, LOC100506544, XRCC2, LTK, GNL3, RPL41, SLC30A5,
PA2G4, ATF1, GRWD1, SRPRB, TMEM41A, ASB8, TEX14, LAG3, H4C5, CCDC134, AGA, XRN1, SACM1L, SLBP, FTX, KIAA1143, PMS2P5, DNASE2, LINC00933, RCHY1, ADPGK-AS1, ERGIC2, CA11, ALG1L2, OXSM,
SNRPG, VHL, AGK, APBA3, NOMO3, ADSL, PCNP, C3orf49, LOC100130219, KCNJ14, DENND2C, RPS18, MTMR14, SEMA3G, FIGNL1, PTGES3, DMKN, MCM6, LETMD1, MRPL32, UTP6, CTNS, INHBE, AMPD1, MRPL54,
NPM1, SNORA73A, ABRAXAS1, BCDIN3D, SLIRP-OT1, CTH, RPS14, SHQ1, INTS5, NOMO1, LSM7, DENND6A, SLC30A6, TEFM, FAM186B, ADPGK, GTF2H2, SARNP, APPL1, RASA2, GTF2H2C_2, ALG10, ARIH2, FKBP11, RPSA,
NEMP1, FAM53A, MIR761, GNG7, NSUN3, ISY1-RAB43, CTR9, RNF122, TMEM39A, NUP42, ALDH6A1, ELOVL6, CARNMT1, ACSBG2, CTSS, MIEF1, CD58, NKAPD1, THAP6, POLR1B, TOMM70, DBF4, RPL5, SLC10A7, PMS2P3,
ZDHHC23, FAM86HP, MARS1, UBA3, SEL1L, APOBEC3C, SPRYD4, NDRG2, ISY1, SNORA23, MIP, GOLPH3L, NUDT16, RPL6, LOC100508408, AVL9, DNAJB9, POGLUT1, LOC730101, UTP3, TXNDC11, RBM48, MYBPC2, RHEBL1, CDNF,
MROH8, FLJ13224, CMTM8, RPGRIP1, TSLIG2, MIR611, POLQ, TBC1D23, TOPBP1, CENPQ, PHC1, AEBP2, RCC1L, GIN1, PA2G4P4, SIRT4, NMD3, MIR3614, THUMPD3, LIMD1-AS1, RINT1, IKZF5, BUB1, HOMEZ, CASP10,
NRSN2-AS1, TENT5C, MDS2, TTI2, BST2, C2orf42, HELB, EIF3J, SCAF11, RPS5, ZNF138, MISFA, SRPK2, TMF1, SDAD1, TRMT13, LINC00630, LOC642236, LNP1, AAAS, TARS2, TBC1D15, ZBTB11-AS1, IQCB1, EEF1AKMT3,
KBTBD3, DNAJC19, PPP1R2B, TYW1B, PPHLN1, LOC100128077, NUDT4B, BBOF1, GTPBP10, SCARNA10, MTRR, PTCD2, BUD23, PFDN5, PIH1D1, DDOST, MYG1, FANCB, XPNPEP3, TAF1B, SPCS1, DNAAF4-CCPG1, GYG1, INTS12, POLR2H,
SNURF, U2SURP, TMEM101, SNU13, SSR3, PEX1, ITM2C, HMGN4, MIR3652, SNRPN, LDLRAP1, LINC00997, HYKK, HSP90B1, ACAT1, LTN1, SLC38A5, RPS13, ZNF17, VPS33A, RSL24D1, FLT3LG, RSBN1L, COX14, THAP5,
PDIA5, C22orf46P, RPL3, DOCK11, ZCCHC4, LINC00324, FBXO16, LOC100289361, TMEM242, RPL36A, RPL24, MAT2B, CDCA7L, TRNT1, CEP128, MYLK3, NACA, ZNF233, SLC25A20, SNORD1A, SASS6, WDR82, ADIPOR2, PMS2P4, CACNB4,
CCPG1, DRC2, PPP4R2, LIMD1, CALCOCO1, PMPCB, RPL7L1, THOC2, CHST12, TRIM72, ZNF681, DPY19L1P1, PITPNB, DDX23, POLA1, STEEP1, IGFLR1, NOMO2, CNNM3-DT, STAT2, PRR29, TTF1, GTF2E1, MFSD11, ATG4A,
UTP14A, USP19, LMAN1, PUS3, C3orf52, HYCC1, ALOX12B, TRIM59, SENP1, USP2-AS1, EXOSC5, MGAT2, SNORA50A, SLC25A14, RPAP3, RNF13, ATG101, SUV39H2, CCNC, MIR639, PLRG1, TMEM208, CDC26, HNRNPA1, PRPF3,
TTC28-AS1, SLC33A1, DIMT1, P4HTM, SSR2, TBX21, MMUT, COPZ1, FAM185A, EIF3L, PPIA, TMX1, SNORA55, DNAAF2, CCDC91, ZRANB2, CIMAP2, CCNB1IP1, APOBEC3D, HMGA1P4, TYW1, FGFR1OP2, TRDMT1, TSLIG3B, PIK3C3,
RAP1A, GFM2, SELPLG, SNORA62, STAG3L2, PIK3R4, ATP11B, ZNG1E, SNORA73B, COQ10A, TRIM4, SNORD17, SLC11A2, RPRD2, ATR, TASOR, ABCB7, ACSM3, LEAP2, UFL1, PAAF1, STK38L, KRIT1, KDELR1, NADK2,
FAM86B3P, ZNF35, HBP1, CUTALP, CNBP, MRPL42P5, TTC41P, PPP4R4, TRMT10C, ISG20, LOC441242, MIR2110, LINC03124, WDR18, FERRY3, ZBTB11, FBXW7, INTS6L, MIR3655, FAM114A2, SNORD98, EIF2S3, TRMT10B, SLMAP, ZNF207,
SNORD19, LOC100507460, MKRN2, TMPPE, SLC25A38, EMC3-AS1, GART, SERP1, SEC61A1, MRPL10, LYRM7, USO1, RPL34, FGGY, AXDND1, DDX18, ZNF557, ITGB7, CRBN, BRAF, NDFIP1, IFT20, TAF5, STAG3L3, BLOC1S5-TXNDC5,
CDV3, FOXN3-AS1, RPS26, CDK4, THOC7, PPIE, RAD18, FUT2BP, ATRIP, RSPO1, GLIPR2, BMP8B, RPL15, MYDGF, TRAIP, PPP1R2, SPTY2D1, MIR1307, CKLF-CMTM1, POC5, SNORD60, YAE1, TM2D3, RPS15A, ENOX2,
GEMIN6, ZNF79, USP16, ACVR2B, GAR1, FANCM, RPL12, UPRT, CCDC25, MCL1, POMK, QPCTL, SLC25A26, NRAS, IVD, MCEE, STK4, CKLF, LOC100506354, NKIRAS1, GOLT1B, MRPS18C, NSUN4, ARF3, ACVR2B-AS1,
CWC22, H2BC7, APOBEC3F, SRSF3, ARID2, KBTBD8, ENSA, MTERF1, RAD17, MIR4469, L3MBTL2, UBE2G1, DHX36, FAM217B, SNRPD2, MEI1, DRG1, ZNF573, RPS3, ZNF876P, TXLNG, DESI1, ZNF460, ERP44, PRKAG1,
EIF4E3, ERLEC1, SHMT2, SNX27, ZNF808, PCBP2, ALG10B, ATG3, RAB36, MRPS35, DNAJC14, SUZ12, M6PR, RMP64, PDE12, FREY1, BAZ2A, ZNF791, ZNF143, SWT1, LOC100507554, COA1, MYNN, CASP8, FAM86JP,
NOC3L, RNU7-1, FAM86EP, NFXL1, IFTAP, NUP88, H4C3, SNX18, SCARNA22, GHRL, GTPBP8, RPSA2, SP1, SNORA6, SENP2, CDC40, BKGD, LSM5, MAK16, RPN1, RAF1, ZNF37BP, LOC401052, IL10RB-DT, NIF3L1,
PLD6, LSMEM2, PPIB, KLF13, ZRSR2, TTLL3, GTF2IRD2P1, ZNF273, LOC400927, TIMMDC1, MBTPS2, RPS7, ETFBKMT, HSPBAP1, ZBTB39, P4HA1, CMSS1, ZBTB32, ZNF675, TAS2R5, C3orf62, FUNDC2, PHF5A, TNRC6B, TLE6,
EFCAB10, ING4, THAP2, FUCA2, POLR2D, SCPEP1, TTC21A, SNORD118, TMEM106C, PPIH, METTL17, RNF125, TSEN2, LIME1, LRRC39, SNORD125, DEPDC4, PPM1M, AKAP17A, FANCD2OS, LOC100506804, GOLGA6L5P, SUB1, LOC100127974, HVCN1,
ZNF343, RSL1D1, POLR1C, LOH12CR2, H2BC13, PFDN6, C9orf85, SPATA9, SPDYE3, MYO1H, MGC16142, RPS23, SMARCC1, METTL14, TXNDC5, TAPBPL, CAPN7, MIR922, MINPP1, ECE2, RPL10A, POLR2B, RFC4, ZNF709, GLG1,
MIR3653, RPS4X, NXT2, SNORA44, CCDC39, RBM26-AS1, MED21, ZNF732, ZNF394, SPCS3, CYB561D2, NOM1, GOLM2, SHLD2, ROCK1P1, ZNF587B, GAA, SDCBP2-AS1, TMEM209, NUS1, TOMM22, SNORD21, CASP3, UCHL5, MIR4271,
SNORD14E, PABIR1, SELENOF, GPATCH11, MYCBP, RPL29, EIF2B1, SNORD14D, GJA9-MYCBP, SNORD96A, DHFR2, SSBP1, BACH2, H4C16, LOC728743, CCDC77, KIF21B, ZC3H10, PSMA2, CSPP1, RPS10P7, RLIG1, XPC, NGDN, SSR1,
RPP14, ANKDD1A, DHRS2, ZNF589, ME2, PALS2, BORCS5, H2AC12, GSAP, MIS12, PDHB, NACA2, SNORA56, UGGT1, LMBR1L, LOC100505932, NOP58, SNX22, ETFDH, NSUN6, EAF2, LOC100506459, EEF2, SCARNA12, UTP4,
GNAT2, ZNF548, TUT7, SLC2A5, PRCP, UQCRH, ATF6, ZNF765, TPTE2P5, PDIK1L, SLC38A1, ELP6, FBXO38, OS9, CFAP53, HSPA13, WNT10B, NEK1, ZFAND1, PPAT, ERI2, DCP1A, POLE3, LINC00539, LOC728323,
GRPEL2, IGBP1, PLAC8L1, ELL, KDM5A, PDCD10, AFMID, TMEM258, FBXL4, SDHAF3, NFX1, LOC730257, SLC39A3, MTREX, MTDH, WFDC3, TWNK, TPI1P2, ZNF284, OSGEPL1, DNAJC2, BORCS6, RSRC1, COA7, RINL,
ADGRF3, TSC22D3, DTWD1, COPS3, QARS, PPP1R8, CCDC117, PRIMPOL, STAG1, SMUG1, C3orf38, CD320, LOC100506713, LINC01530, NGLY1, COX15, NMRK1, CHADL, EDEM1, OXNAD1, ZNF814, CD160, CCDC163, SNORD58A, UQCR11,
JMY, SNORD15B, SPATA24, EEF1B2, TCEANC2, PRKAR2A-AS1, ODAD1, INPP4A, RAB42, GLB1, ERN1, IPO5P1, PMS2P1, TMEM161B, SDHAP1, SNORD19B, TAF1, LOC100507462, RBM45, NUDT2, KCNK7, SREK1IP1, RIOX2, H2AC17, SFXN2,
SUMO1P3, SNORA7A, ISCA1, MIR1292, TXNL4B, DNAJC1, GNG3, XPNPEP1, MRE11, CMAS, ABCB10, RBX1, OSTC, TRAF6, RPS6, ZRANB2-AS1, SFXN4, SETD5, PRDM1, SLC60A2, ANKRD28, RBMX2, CEP76, SCARNA27, WDR89,
UBR2, CCDC51, PPIL3, MGC16275, SPICE1, RDH5, EXOSC7, S100PBP, PHACTR4, SNORA14B, THG1L, TBL1XR1, ATXN7, LOC100134091, ZNF490, STT3B, CPSF3, FBXL20, SLC12A6, GATAD1, ING3, DUSP16, ALG3, ATF4, SNORD75,
HCLS1, RO60, TMT1A, C6orf120, ARHGAP9, YAF2, GID4, ZNF3, STRBP, ECT2L, DNAI7, GPHRA, RBM6, AASDH, RFESD, CCDC28A, IFNAR2, DNAJC18, CIAO1, LOC646762, EXOG, HCG11, EIF4B, PRRT3, RGS16,
VPS13A-AS1, KLHL24, MIR7-1, KLHL8, RNF34, FOXN2, COQ3, PPM1K, ESPL1, FXR1, MRPS33, DEF6, TRAM2, FXN, E2F8, TSLIG3A, TMED5, ATP23, GRID2IP, SLC61A1, LYG2, GGH, SNHG29, TMEM38A, RACGAP1,
TPST2, MPHOSPH10, NOTCH2NLA, ZNF420, SIKE1, RBM5-AS1, ZBTB3, IL6R, IRAK4, GMCL1, TBL2, TGDS, LOC100506302, TMED4, CCDC32, UBE2Q2P1, FBL, CHAC2, ZNF37A, ACBD7, ATP5F1B, SUMF2, ERAP1, GDF11, BMF,
MGA, SNORD38B, B4GALT3, CLPX, JPH4, CTDSP2, TM7SF3, H2BC8, ANKIB1, ITPR2, ZNF674, DDX47, VPS50, LIPH, LINC00921, LOC100288846, LINC00339, ZNF596, GEMIN8, SCARNA2, MIR4453HG, ZNF107, BMP6, DPH3, GHRLOS,
ZGRF1, ESYT1, SDHAP2, USP3-AS1, RAVER2, RPPH1, SRP54, ZNF197, ACRV1, RABL3, ARID3B, ZNF812P, ZNF22-AS1, TEX19, ZNF33B, TAF12, AVIL, ZMYND10, LOC100129148, CFL1P1, ACRBP, RBM12B-AS1, AGPAT5, ARL6IP5, BET1,
TRPM7, MCTS1, IQGAP2, NSUN5, FAHD2CP, SMIM11, GUSBP4, DYNC1LI1, TMEM182, ATRAID, ZNF44, FANCD2, OCLM, MYO15A, ATP13A1, SENP5, UNC13B, TMEM186, CCDC112, MCM7, DNAH11, ASNS, FDXACB1, MED28, LYSMD3,
NAGA, ANKLE1, ZSWIM9, ZNF92, AANAT, RUNX2, TNFRSF10A, LINC00938, LOC339666, ZNF815P, SNORD59A, NODAL, PSMD6, DDIAS, SLC25A45, LOC100506469, DIPK1A, TREX2, MSL2, WDR3, STARD7-AS1, C12orf60, EIF2AK1, MAP4K1, LOC286437,
ZNF578, ST7-AS2, ORC5, SRRD, PIGM, RASSF1, STING1, IRAG1, SRP72, PARPBP, COA5, SPAG17, PYM1, RPL35A, LNPEP, LOC374443, HSD17B6, EIF2AK3, SNORA75, DPH5, RPS24, SOWAHD, TMA7, SNORD26, RAPGEF5,
KCNAB1, NOL8, HCFC2, DBR1, DCTN2, LSM12, PYGM, SLC12A2-DT, CNOT6L, GIPR, CERCAM, SHPRH, DERL3, UMAD1, DDI2, PSPH, RECQL, CA14, MBD4, EPM2AIP1, BUD31, FBXO8, EYS, ACADM, RPSAP9,
OXA1L, MBLAC2, RAG2, SEC11C, ELAC1, EML2-AS1, IFI30, LOC100507306, RNY5, ENTPD1-AS1, CCR10, CUL1, ITGB3BP, ZNF22, METTL15, PCED1B, ACBD4, FBXO5, USP45, TNFSF13B, PLAAT4, SP140, FASTKD1, LOC100507670, TREX1,
RPAP2, RYR1, HOOK3, GPAT2, DUT, MIR4707, ADAM22, HESX1, VOPP1, SYF2, PIK3C2A, HPS3, PP2D1, AQP3, GTF2B, SUMO1, STT3A, RAD51-AS1, LOC652276, MIX23, LAP3, ZNF430, FAM86FP, PDK1, LOC100133315,
NUP210, ZNF816, SRP14-DT, CCT6A3P, LOC100288798, TMEM44-AS1, RPL17, NCK1, NOP16, ATP8B5P, SLC35A5, LRRC58, TRABD2A, RPS3A, WDR53, LMBRD2, SNORA33, OAS2, PCDH12, TRAPPC2, SNORA69, TSEN15, ZNF563, MRPL3, SLC25A17,
SLC25A36, LOC100507599, PYROXD1, TMED10, ZBTB21, ACP4, LOC100132352, YBEY, ACTR8, KLHL28, NDUFAF7, MEX3C, GAB1, ASPHD2, SYNE1, PHOSPHO2, PAPOLG, ADD3-AS1, MOGS, PAIP2B, YY2, POT1, FABP6, RMND1, EDEM3,
RRP8, DCAF16, SNORD69, FNDC3A, COXFA4L2, FER, HPF1, CDKN1B, RN7SL1, NAALADL1, PNP, LOC285074, MARCHF8, PGPEP1, ZNF235, USP30-AS1, SELENOT, ZNF595, RPS9, TNFRSF1B, TMC6, STX18-AS1, FAM53C, ATP8B2, GOLGB1,
PLCL2, ITGAL, FHIP2A, RAD51C, MRPL20, SERPINI1, CLEC2D, EAPP, SINHCAF, CBR4, TCF3, LOC100506844, RPS10, ATM, HELQ, EMP3, BLOC1S1-RDH5, XRCC6, ZNF721, MYO1F, TFAM, ORMDL2, HSCB, PKD1L1, TGS1,
DMC1, ENO3, PHF7, LOC100506562, CPAP, TUT4, ARV1, RCC1, SNORD14C, LOC100507557, SNORD24, IRF2, SEC11A, MCM10, KLHL10, ABHD14A-ACY1, LOC389247, ALKBH1, THAP1, LOC390806, PDIA4, MRPL48, LOC100287049, FBXO48, LOC100508329,
TNFRSF10A-DT, MAN1A1, MOSPD1, RPL13AP5, TNFAIP8, ARID3C, NAALAD2, RPUSD3, CIDEB, OLMALINC, LOC100507250, BLOC1S1, RPS25, NUP54, CRTAP, APOBR, MED6, PEX12, LINC01560, ZNF507, MRPS25, CSAD, SNORA17A, PABPC4, MIS18BP1,
TPRKB, ACSBG1, NFE2, EIF2B3, ANAPC5, ABCE1, RPS16, TMEM59, MIR616, ASTE1, RPL13A, SGO1, ZNF714, POP5, ARHGAP45, DERL2, POLR3B, LOC81691, THNSL1, LOC100506071, LINC00852, NOS3, EMC3, TRMT10A, CKMT2-AS1,
VDR, TADA2A, RNMT, SENP7, PAN2, TRMT5, RPS10-NUDT3, BAZ1B, GLDC, ZNF248, APOBEC3B, TBC1D2B, FES, PAK1IP1, EXTL2, ELP3, MAGT1, UBE2J1, TRAM2-AS1, DLEU1, MMACHC, DCLRE1C, E2F2, DNAJB13, SCAPER,
ZNF277, THUMPD3-AS1, MAN1C1, TTC17, DIPK2A, LOC100507283, PRDM11, MRPL51, TBX10, EPC2, UBE4A, ARL6, KCTD20, EIF3M, SNHG3, GNL2, RPL23, MMS22L, SNORD73A, JPX, ARL14EP, ZNF70, CLINT1, LINC01004, LOC100506551,
NIFK-AS1, LOC100505951, CMC1, CWF19L1, MTHFD2, LOC100507071, BCAN, GFM1, TPP2, SCAMP1-AS1, HERPUD1, LCT, UBALD2, GLCCI1, PIM2, ZNF136, FZD3, EZH2, ZNF816-ZNF321P, SNORD25, HPDL, PRPF38B, TBCCD1, KIF15, GPR75-ASB3,
SNORA5A, TSFM, ZNF33A, FAM227B, ANKRD24, NNT-AS1, ORC1, ATP7A, CCDC174, SNORD27, PLAGL2, CCDC71, PGGHG, TIMM10B, TMC8, CSTF3, MFSD1, MIR3916, RPA3, GXYLT1, NUP160, L3MBTL3, GSTCD, CBX3, AKAP9,
SEC24A, EIF2B5, FITM2, TOP2B, LOC100129781, BLOC1S5, TAS2R68P, MKLN1-AS, LOC731605, AP4B1-AS1, TOR1AIP2, WBP11P1, FAAHP1, ENTPD5, SMC3, ZBTB25, DNAAF1, MIR4453, NOXRED1, LOC646214, KCNJ13, GARS1, RETREG3, ZNF654, ZNF594,
TTYH2, SRP54-AS1, TMA16, DYRK4, EIF3J-DT, PITPNA-AS1, MTRF1L, CCDC12, HMGB1, FAM234B, LRRC70, SEC63, SNORD83A, NAPSA, LINC-PINT, MRPL22, ADD3, MND1, DDX55, LHB, AGAP2, DCUN1D1, RPL31, PPT1, VRK1,
ANAPC13, SPOP, CKS1B, EXOC6, EMC4, LRRC8D, UTP11, MTMR10, RABGEF1, SENP6, ENTPD3-AS1, CDC25A, ZCCHC9, DDIT3, ATG4C, ZNF551, SDHD, LOC643770, GALK2, GAS5, SRSF10, PRMT5, PMS2P2, NRDC, MTF1,
PALB2, LDHB, WDR88, BFSP2, ASB3, RMRP, TMEM170A, LSM3, CHST15, NUP205, EFCAB7, ERP29, ZNRF2P2, SLC35E3, RRP12, WDR45, TMEM106A, ST7-AS1, ZCCHC7, OXCT1, UBE3D, SEC62, GOLIM4, AIG1, PHC3,
SNORA66, DBT, RWDD2A, FRG1BP, ZNF708, LINC00963, ATRX, ADPRM, TMEM167A, LMAN2, ZUP1, LOC100289561, REM2, MXD1, TMPRSS6, UPF3B, RC3H1, IDI2, BLOC1S6, RNF170, ZNRD2-DT, YARS1, TOR3A, RPL27, CHSY1,
PLAAT3, BARD1, SNORD42B, SNORA5C, RPL11, FAM78A, TTC5, EDRF1, HSDL1, ARHGAP30, MYH15, CEBPZ, BCKDHA, TMEM69, SEPTIN6, RPL17-C18orf32, ZSCAN22, FCGBP, ZKSCAN1, PHYKPL, NUCB2, TAF9B, POFUT3, ZNF638, KASH5,
HIBCH, LOC100506746, RAD54L2, LONP1, ARL5A, SNORA24, IKZF2, PDCD7, CRIPT, EIF1AX, ELP4, NHLRC4, SUPV3L1, LINC01144, GUSB, TAF4B, ARID5A, EPRS1, SLC39A8, SMARCC2, OAZ1, CHML, CADPS2, GAPDHS, TMEM86A,
MAN2A1, ZNF680, NEK4, ZNG1A, ZNF85, MTFR2, CYP2U1, METAP2, MRPL47, ZBTB24, BSCL2, CEP57L1, DZANK1, STAC3, TIFA
